Organism: Homo sapiens
Source: Enrichr library GO Biological Process 2026
Set type: genes annotated to a Gene Ontology biological process
Resource: http://www.geneontology.org/

Genes (9):
- PNPLA2 (patatin like domain 2, triacylglycerol lipase)
- C1QTNF3 (C1q and TNF related 3)
- FITM2 (fat storage inducing transmembrane protein 2)
- SIRT1 (sirtuin 1)
- DGAT2 (diacylglycerol O-acyltransferase 2)
- NR1H4 (nuclear receptor subfamily 1 group H member 4)
- XBP1 (X-box binding protein 1)
- LDAH (lipid droplet associated hydrolase)
- FUNDC2 (FUN14 domain containing 2)

Set: Intracellular Triglyceride Homeostasis (GO:0035356)
